Organism: Homo sapiens
Source: Enrichr library ARCHS4 Tissues
Set type: genes most highly and specifically expressed in a cell line or tissue across uniformly processed public RNA-seq samples
Resource: http://amp.pharm.mssm.edu/archs4

Genes (2316):
KHDRBS1, VEPH1, NOPCHAP1, CHST12, TMEM35A, PPP1R9A, EMC10, WNT9B, HCRTR2, SPAG9, RBM25, ICE2P2, NSG2, FOSB, PRRG3, TRIM16L, PCDHB1, CNPY1, SUPT20HL1, BDH1, COL28A1, PLP1, SEPTIN3, TLCD3B, EPC1,
NMNAT1, KAAG1, DNAAF1, LYPD5, SUCLA2P3, MEX3D, RAB11A, TRIM60P19, HMGA2, BCHE, PKNOX2, SLIT1, VIM, MGAT4C, SV2C, CTNNA2, TBC1D3JP, METRN, NCAN, RSPH4A, ZNF121, DOC2A, USP17L15, TIA1, SLC18A3,
MN1, SPMIP8, TSPAN7, MDM2, NBPF22P, BTNL9, DYDC1, HSPE1P8, NAV1, RPS6KA5, L2HGDH, MTCO3P13, BEX5, ISLR2, SBF2, RHBG, TRMT9B, NHP2P2, SMARCD3, NRARP, EFCAB11, RGS12, OPA3, UBXN2A, BASP1,
SCN2B, KRTAP9-6, HOXB1, ZEB1, TLR12P, EPHB1, MYH10, TNFRSF25, MAGEH1, ARMC3, DKK3, PCDH9, HJURP, PIGFP1, KIF1A, HSPA4L, TSPAN13, UBE2QL1, DST, FKRP, CELF4, DPYSL2, MTND5P6, GALNT9, SLC4A1APP1,
PKD2L2, MAP2K1P1, KRTAP5-4, CNN3P1, EPHA5, GRIK3, RPS16, MROH7, KIDINS220, SLCO1A2, FOXB1, PTTG1, ZNF891, DCTN5, LY6G5C, ST18, SNRPG, MYT1L, LRRTM1, RPL37A, DNASE1, SPATA31D3, NPAP1P2, MUSTN1, DACH1,
DOCK7, RNF168, NRXN2, SLC1A3, FERD3L, ALDH6A1, PBX1, FAM8A6P, CEP135, ZNF766, CD209, HSPA6, ZBTB20, DNAJB8, EIF1P3, SKIL, C5AR1, SHC1P2, SPAG11B, CCR4, MAP9, MXD1, SULT1C4, ACTL6B, LRP8,
COMMD6, ASTN1, CCDC28A-AS1, RPS17, SOX6, BMPR2, DIRAS2, RPS6P20, TOX3, FOXJ1, OR7E55P, SLC4A8, TOGARAM2, BMP7, ADAMTS7P4, SOD1, ZFYVE16, MAFF, CUBNP3, SYT14, MT-ATP8, ETF1P2, RASSF10, PCDH19, COX6B1,
SEMA6A, LGI1, MYH3, CD24P4, ATP6V0D2, ARL6IP1P3, ARL5C, SLC6A1, F2R, ANKRD36, LUZP2, GOLM2, CCT8L2, LARP1BP1, IPO9, KIF3A, ELOB, ENHO, CSPG5, TEX26, EDNRB, IGBP1P3, UGT1A10, RPL37, TCIM,
RGPD4, HSPE1P10, AAMDC, RHOQP2, SCDP1, FMO9P, MTCO3P12, MT-ND4L, NIPA2P4, ARL3, CEACAM1, RPSAP36, MKRN9P, OR7E41P, LASP1NB, MT-TP, OPRD1, CHRNA6, CIMIP2A, ZNF419, GRIA1, KIR3DL3, MIMS3P, GREM1, RPL36,
INMT, HNRNPA3P5, RAC1P5, PPFIA2, ST8SIA1, NXF4, ATP1A4, RND3, NMNAT2, ARMC10, TRIML2, PHLDA3, LRTOMT, POU3F1, DDC, ADGRB3, C1QL4, MARVELD2, FRRS1L, IFT56, UGT2B15, DPYSL3, RNFT2, POU4F1, POU3F4,
CICP17, SDR42E2, ZNF546, DCLK2, ZNF20, RPS4Y1, HSPH1, RFX3, SMPD4P2, ATP5F1AP2, RTN4, SLC2A1, KANK3, MORN4, SEZ6L, SCUBE1, GMFB, ZNF785, NRBF2P3, TMEM200B, SEPTIN12, HRG, USHBP1, PCDH8, IRAK1BP1,
USP9YP4, NPFFR1, BPTF, EBF3, SLC26A4, HLA-V, GABRA2, ENAH, NOX3, PNKDP1, ARHGAP5, ELOA3BP, MASP1, FAM221A, PLPP3, TH, FTLP6, TTC28, DDAH1, SCN7A, NCALD, TUBA3C, CNP, FRMPD1, CICP27,
GFRA1, NFIA, YWHAQP5, GRAMD4P8, KLF6, FOXS1, DNAH14, RPL6, VWA3A, GPR173, LYPLA1P3, ULK2, FADS3, LHX1, SLC26A8, HEPH, ATAD3C, KRT84, TERB1, PAK5, NNAT, MDS2, FGD4, RNF157, KCNIP1,
SLC7A13, GPR32, TMSB4XP2, PGAP1, PRRC2B, PTPRF, PYGO1, THSD7A, HSP90AA5P, ANKRD36BP1, RPLP0, ARX, PLEKHG5, ZNF428, RO60, NANOGNBP2, RFTN2, FNIP2, PPM1K, ADGRF5P2, EPHA3, CICP24, ADGRA1, RBMS3, TRIM24,
JAM3, ZFHX3, ODF2L, FNTAP1, MTND4LP30, RPL23P10, SPACA9, PCGF2, PRR27, CD24, SLC25A48, SLC17A6, HMGB1, FOXN3P1, ADGRL3, RPL7L1, ASB11, FOXP1, OR3D1P, TCEAL7, PDLIM3, DNAJB4, SCG2, GALP, BTBD8,
HEY1, RPL12P8, CXADR, DSTNP2, PLA2G2C, NR5A2, SEMA5B, BTBD19, GPAA1P2, PLA2G4E, DACH2, MEIOSIN, ATP1B2, FOXF2, EIF4BP4, TMEFF2, IL17REL, KIAA1210, TRO, ANKRD20A7P, FAM181A, HNRNPA1, PLPPR5, CALCRL, HSP90AB1,
MAST1, FHP1, ASXL3, FEM1A, TCEANC2, DPYSL4, ZNF791, RPS11, TBC1D28, EIF3LP2, PDCD5P1, MSMO1, KRT18P35, ZAN, MARCHF6, PRR36, ACVR2A, PATE1, FABP7, FXYD6, DPPA4, POLD2P1, BIRC5, KCNMB3P1, PON1,
RERE, P2RX3, TMEM258, KALRN, EBF1, CDC27P1, DUX4, ZFP36L1, ABI2, TUSC3, EVX1, SKIDA1, PBK, NTRK3, PRSS55, ZFHX4, DNAJC5B, ING1, BEX3, UQCR10, CFAP47, GSTA4, PPT2-EGFL8, KCNQ2, HMGN1P38,
NALF1, CD200, HES6, SLC36A2, PRTG, PAICSP6, WNT7A, UBE2S, SLC24A5, RASGRP3, ZBTB10, SOX4, SSTR2, RPL26, ATP5F1C, SATL1, STMN4, ATP5MG, YWHAE, SHISA3, ZNF716, VSX2, MMP16, HMGN1P37, FRZB,
HNF1A, VASH2, CYP11B1, GRK4, GRM5, PHOX2A, ACVR2B, COL8A1, SNRPE, ZNF462, PSMB11, POU3F3, RIMKLB, PTPRO, SGO2, STAU2, KCNJ15, MORF4L1, FOXQ1, RAN, NKX3-2, KCND2, KIF5C, SLC25A24P2, OPRK1,
CCN1, STOX2, SERPINB12, FZD10, H2BC26, CYP8B1, EIF4A2, SCG5, MARVELD3, TCAF1, GTF2IRD2, BTBD7P1, BANF2, IRF5P1, APBB2, PITX3, DNAI4, TPSG1, NREP, TSGA13, ZNF724, FUT1, HIPK2, LRRTM3, PLPPR1,
ZNF299P, GRIN2A, LRRTM2, FAM13C, CHRM2, CCL15, SFT2D3, OBP2A, WNT5A, LHX9, PCDHA10, NXPH1, CTXN2, ZNF292, CYP4F8, MAB21L1, CYP4F62P, FAM9C, HSPD1, GSDMC, CHL1, BRD8, ZBTB8B, MSI2, LMO3,
LIPG, GPM6B, PDE8A, H3-3A, ZCCHC8, KAT7, UBA52, RBMX, ZNF713, HIF3A, ZNG1C, TMSB15A, SLC25A3P1, SETBP1, CEP78, CA1, COX7C, POM121L4P, GRM8, IAPP, HSP90AA4P, SESTD1, CHCHD2P6, CEACAM8, PTP4A1,
FAM133DP, PTCH1, POU2F1, LSAMP, TCP11X1, CACNG2, NIM1K, IRF2BPL, MINAR2, NLRP8, HBG1, PRLHR, PCDH18, ZNF556, NPM1P40, CD82, CKB, IL17RD, FZD3, MIPOL1, ETFBKMT, SCN3B, HSBP1, NAV3, RPA2P3,
FCAR, SPAG6, HERC2P5, CEACAM22P, ERC2, NDN, MTCO1P8, OPHN1, CA5A, ARL6IP1, ARHGEF12, TNRC6B, NPPC, SEPTIN7, FABP5P11, H3C3, FAM47DP, NF1P8, RPL7AP8, TAS2R4, ONECUT1, WNK2, DPYSL5, KCTD9P3, CNR2,
B3GAT2, CRISPLD1, APOOL, AIPL1, DDX25, SHANK2, GFRAL, SRSF6, ZNF90P3, SYT6, RTN3P1, SLC22A8, KCND3, MARCKS, TERB2, ZIM3, DENND5B, TRAPPC13P1, ARL6IP1P2, SNURF, NEUROD4, MT-CO2, LRRIQ1, ELAVL3, ZBTB25,
CFHR1, KIF21A, ZFP30, SALL3, RPL29P25, CCDC177, ID2, HDAC2, MAP3K13, TSLIG3C, KLHL1, TOPORSLP, MRPL49P1, PEX26, CFAP91, HBG2, WBP11P1, PCDH17, DRD5P1, SALL2, SCHIP1, HYCC1, PKD1L2, CEP290, TMSB10,
RPS6KA6, EFNA5, GDI2P2, LRRD1, UNCX, PTN, RPS14, UBE2MP1, CENPK, STMN1, NEUROG1, PTMA, GPR161, CLDN16, CCL16, FAM133A, LRP2, NME6, SULT1C2, CAMKV, RCN2, OR12D3, ZNF383, IRX1, RTF1,
TACC2, MTND4P30, RPL6P21, FMN2, LDLR, NAP1L6P, YTHDF2P1, NEUROD2, DYNLL1P1, BCL9P1, GTF2H2, TINCR, TBCAP1, CAPN12, SLC12A3, PTPRT, NR2F1, CHRNA5, NSRP1, WDR31, JAG1, SCD, MISP, CFAP144, CHD7,
LRRN3, HMGN1P35, AMD1P4, ZNF711, FAM197Y7, MAP3K19, JPT1, KRT8P21, RSPO2, ATP5F1E, TMEM178B, MSX1, LRAT, ZNF705D, SLC11A1, FABP5, PDE12, RPL21, KCNG4, ZNF804B, ETF1P3, KCNJ3, IDH1, DDX6, TFDP3,
TNRC6C, FOXA2, MAGED2, ORAI2, FAM197Y8, SRY, SPAG17, SPATS2L, PDGFRL, CD151, ARHGEF40, NDUFB1, AK7, SENP7, HMGB3P1, TCEAL2, CCDC88A, HMGCR, MORF4L2P1, RGS2, ZNF506, AGBL4, DISP2, RBFOX2, ITGB8,
MUC6, S1PR2, CYP51A1P1, AXL, UACA, OLFM3, EN1, TENM4, POLR1G, ZNF26, CSH1, DYNLT2B, RBMY2FP, CADPS, SDHC, TOP2A, NDUFB2, PXDN, CKS2, BMPR1B, JAM2, LRRC77P, GNAO1, SGO1, LIPH,
CELF1, ELAVL2, CDH15, SPSB4, GEMIN6, GET1, SOD2, DPPA2P4, SYT4, IGDCC3, NDUFA3, TMEM45B, MYEF2, LYRM2, HES5, CLDN22, ZNF677, CRIP2, NFYAP1, ZNF423, OR2L9P, KCNN3, HNRNPA1P3, GOLM1, KLHL23,
IDO2, CRX, TRIM49, MCAM, AMER2, SULF2, HSPA1A, HNRNPK, HIP1, MXI1, MAPK10, H2AC11, RPL36A, DDX50P1, LPO, DCAF13P2, SLITRK2, OR6R1P, RPL6P7, COXFA4, MAGI2, RBM43P1, PTGES3P3, MYCN, SLC6A3,
TMEM98, CBX5, KRT26, IQCJ, SPATA31B1P, NR4A1, INSM1, LRRC49, BOD1L2, DRC5, SCRT2, NABP1, FADS1, NUCKS1, KRT14, PCGF7P, XKR4, PKIA, FANCD2, KCNA6, RPS13, TUBB2A, FNBP1L, BBOX1, RPS27,
SNX31, RPLP0P2, POLR2J3, RPS8, RPL22, TERF1P4, PFN2, GPR62, TMA7, RPS7, B3GNT6, MNS1, C5AR2, KIAA1958, BEX1, MATR3, KLHDC8A, MRPS33, FGF23, SERF1A, RPS29, MLLT11, PCNX2, BRD7P5, KLK2,
LMOD3, FAM110D, RTBDN, HEPN1, NUTM2F, CDH6, SNRPD1, HSFY2, DNAJB1, PCDHGB8P, ADGRF5, E2F3P2, CHD5, CD47, CTAGE13P, RPS4X, RUNX1T1, UNGP1, GABRA1, SNX22, SELENOK, KLC1, LANCL3, LRRC4C, FGFBP3,
FAM133B, HMGN2P4, BRD2, NOVA2, TUBBP9, TENM3, APOOP5, DTX4, NUAK1, COL2A1, KRT223P, INA, ORC4, UBE2NP1, TCEAL6, ATF3, MYL6B, EFR3B, TRIM49D2, EGFL8, ZNF445, ZIK1P1, CTRC, SERBP1P3, ARK2C,
EIF5AP2, ARHGAP42P5, CDHR4, NTRK2, KRT85, RDH13, SOX3, FOXA1, HSP90AB7P, PIPSL, TAGLN3, NPM1P30, FOXH1, SOBP, CYB561A3, PCDHB11, BNIP3P28, BNIP3P37, LIX1, PCNX4, IRS2, SOX2, TSPY5P, ACTG1, MYL6,
RPL39, ATP1A2, EIF1B, HMGB3P17, NKX6-2, CDH12P4, GPR157, ZNF587, VSTM2L, ARHGEF26, GOLGA6L2, PDILT, DMD, CLK2P1, PABPN1, PARD6B, TMPOP1, VEZF1P1, SLC60A2P1, BMP3, KCNK10, POU4F2, RBM7, MARK1, PFN1P9,
CNTFR, LY6G6D, ELOCP33, PGBD4, HSPB1P1, SPATS2, CEP41, NHLH2, OR7E21P, AFDN, EIF1P7, ARNT2, POLR2F, SRCIN1, ENKUR, HEY2, SMIM18, FAU, CSNK1E, KCTD19, PRG4, CICP11, SKA1, COX6C, GABRB1,
DEGS2, VANGL2, TERF1P1, FAM90A17, SHCBP1L, ZFP14, USP8, SORBS2, ZNF660, MIOX, YWHAZP7, SERF2, SLC1A2, ANAPC11, SPATA31D5P, SLC51A, EPB41L1, CIMAP3, H2AZ1, SKA2, TCEAL9, SHISA9, SUMO1P4, STAP2, PPATP1,
ERBB4, SYT1, MAGEL2, TBC1D8B, MAGED1, TREH, DDX18P6, PHYHIPL, GCC1, TMEM266, DYNC1LI2, CLVS2, CHCHD2P9, BTN3A2, PATE3, MEST, BTG1, SOX11, KLF2P1, LRATD1, ILDR2, CFAP210, TTC3, PLEKHG4B, SNRPB2,
DRC1, PCDHGA6, PABPC1P10, NDST4, YBX1P1, EMX2, NGRN, ASNSP6, SULT2A1, SVOP, AKAP9, TMPO, CLNK, SLC17A2, CLK1, TAOK1, SYT17, SMAD2, RPL23AP77, KIF1B, GCNT3, DCDC1, RPL6P2, CALD1, ARID1A,
UBE3AP2, ZNF726, TTLL7, GULP1, FAM221B, DSG3, TRIB2, NDUFC2-KCTD14, DAPL1, LUC7L3, SNRNP35, RPL21P122, SCN2A, RPL9, TBCA, RPL38, BTBD9, GABRB2, TNFSF15, GABRB3, FAHD1, GABRG2, TEX11, MAPK6P4, LRRC69,
RUFY3, ABCB5, FSTL5, FAM177A1, KNOP1P5, C12orf57, ORC6, LRRN1, FAM227A, PCDHB13, ZNF548, TUBB3P1, PTPRN2, CFAP126, GP1BB, DNAJC18, NCKAP5, JAKMIP2, SPATA17, GRIA4, RASAL2, SLC15A1, EXOC5P1, H3P38, MEGF10,
CLN3, SEPTIN11, IRX5, LCMT2, RPL35, METTL16, CD300E, KLHL33, TSPAN14, RPL31, RPL13A, DDX10P2, DNAAF4, ZNF70, RBM22P2, TUBBP6, GRM3, NLRP5, SPG7, FLRT2, TSPAN6, ZFAND6P1, POMP, FIGN, UQCRH,
KRTAP4-16, RPL10, DAPK2, FCRL2, KIAA1549L, SCG3, MMP13, TMEM17, KLHL35, LRRC9, NOTCH3, OR2H1, NELL2, BCL11A, TMEM200C, MTCO2P22, MSI1, SUMO2, SRP14, KCNG1, INSC, NT5DC2, SPARC, CRYGEP, CNTN2,
PTMS, TPH1, SULT1E1, HSPE1, TPM4P1, UQCRB, MTATP8P1, TMPRSS11GP, ANKRD37, ANKRD12, GABBR2, ATP5ME, NCAM2, GTF2IP1, TNFRSF9, WIZP1, OR1X5P, GPR149, MORN5, GRIN3B, TMSB15B, RPSAP33, NF1P9, GRID2, UBE2CP4,
ALDH7A1, COX7B2, OAZ3, BASP1P1, KCNK15, FARP1, GOLGA6L17P, BRINP3, SPON1, RPL15, ZNF529, SETP7, THY1, OR4F7P, PHOX2B, AOC4P, CDR1, CCDC181, ZNF85, SMOC1, TIMP3, ABAT, DNAJB1P1, ZNF527, GREB1,
TRIM60, HSPD1P16, IHO1, PRPF38B, ARID4A, CCNI, PNISR, ZC2HC1A, RAC1P2, MAGEB3, H4C3, TOMM7, PSD3, CYP2B6, LMO4, APCDD1, ZNF302, PDZRN4, FUNDC2P2, SEMA6D, EIF5B, LUC7L2, TUBA3GP, SPECC1L-ADORA2A, DNAJC5G,
EPHA7, FBXL18, C1GALT1P3, SPRYD4, SSBP3, HIGD1B, MIDN, ACSM5P1, COQ4, CNR1, GTF2IRD2P1, PLIN5, NRBF2P4, FAR2P2, LHX3, FOXI3, IBA57, CIR1P1, TSPAN11, UPK1B, FN1, YBX1P6, ASCL1, IPO7P1, CERS5,
SPDYE20P, UBE2V2, NOL4, PMP2, RGS9, TTYH1, CHRNA7, CACYBP, LIN52, GNG4, DCAF4L2, RPS27A, NUCKS1P1, PROX1, ADGRF1, NEGR1, DYNLL2, OR6W1P, TMPRSS11BNL, SOX9, TUBAP2, SOX21, DPF1, NKAIN4, KLB,
GSK3B, RDX, LAMTOR3P2, OPCML, LINGO1, DDR1, ZNF503, POLR3K, CHD6, SGO1P1, CELF3, ANKRD36C, ZNF714, TTPA, PRSS29P, SUMO2P1, RPSAP26, OR8B7P, SLC7A10, NASP, AKAP4, SDK2, CBLN4, CCDC24, MAP6,
TRAF6P1, SLC9A3P2, ATP5F1A, MMP20, ZNF850, MYT1, HBE1, COMP, SNRPF, ST3GAL2, HMGB4, PCDHGA10, RTP1, IRX2, HMGN2P3, DHRS2, PAICS, FTLP10, MTND5P35, KIAA1549, FAXC, NEK5, SYT13, CSRNP3, TEKT1,
DNMT3A, PPARA, PTPRZ1, YIPF4, COX7A2, RBFOX1, ABCF1, GABARAP, NEUROG2, ZC3H13, FGFR1, DCAF7, STMN2, HYDIN, RBM39, WFDC8, TRAF4, RPLP2, ADCYAP1R1, DYNC1I2, RPL7L1P8, SULF1, CDH3, RHOXF2, SNTG1,
RPL19P18, SCRG1, RTN1, SRPK2P1, ADGRV1, MAP1B, SOCS5P2, CMC2, TNPO2, TMEM213, KIAA0408, CPE, NUPR1, DMRTA2, CDH10, CFHR4, PCLAF, TCEAL5, NTM, RIT2, ZNF554, TLK2P1, TMEM138, HERC2P8, PLCG1,
ARL4D, SLC9A7P1, JUN, CCDC185, UBTFL8, FKBP4P6, VCAM1, RNF7, SQLE, ABCB10P3, CSRP2, SLCO1C1, ZNF585B, EPYC, ZBBX, ZC3H8, CXCL14, MTNR1B, GPR137C, SBK1, ENY2, HNRNPA0, HES2, EI24P2, KCNJ16,
SENP6, NKAIN1P1, ANKRD30BP2, RAD54L2, SFRP2, NARF, ALG14, NME5, ST6GAL2, CBX3, ROMO1, SERTAD4, MAPK4, NEFL, FLT3LG, ZNF738, TCERG1L, HCG22, ZNF521, IRGQ, MLF1, RPS24, CYP2F1, HMGCS1, NTN1,
EFHC1, SEPTIN7P2, NDUFS5, TMEM231, CDH7, SLITRK3, TOR1AIP2, TCP11X2, ZNF665, NR2F2, FUT2, HNRNPDL, TMEM196, PPP1R2B, MS4A10, RPL35A, NEK2, PEG3, SRSF11, MT3, LRRN4CL, TRIM2, ACBD7, HNRNPUL2, GLTP,
ZMAT4, RFX4, CCDC74BP1, NIFKP4, RPL23, MAGED4, ARL4C, FGF5, CT47A12, CHRNA4, HMGN1P36, LRCH3, MARCKSL1, TYRO3, COX7B, SPATA3, ZNF268, LENG9, GDPD2, WWC1, RPS3AP35, NBEAL1, OLA1P2, LDHB, TMEM47,
H3-3B, RBM17P3, TRIM60P17, BCAS4, MED15P9, MEX3A, CBX2, UCHL1, NCS1, RPS27L, SLC38A3, OST4, NEXMIF, RPL17, NUFIP1P1, HES1, PRELID3BP11, CAMK2A, SLC5A5, RNF5P1, MOV10L1, MTCO1P48, HNRNPH3, CTAG2, XPNPEP3,
UBE2V1P2, NAALADL2, SYT11, KRT18P12, VEZF1, TPTE, ZNF273, SRL, BCAN, MAP4K4, APLP1, RPL34P23, BRD7P2, SIM1, DCC, WLS, NEDD9, FAM110A, PCDH10, FGF22, NANOG, FGD5, SLC25A41, HINT3, NDST3,
LIMCH1, AKAP6, SKP1, TUBA1B, RNF182, CHST6, LYRM4, DCX, OXA1L, NMBR, TRAPPC4, MCF2L2, SIX3, EPM2AIP1, PLEKHA5, ZNF157, BAMBI, RPS20, BRD3, DZIP1, ST8SIA3, PPM1E, SNAP91, PGBP, RAB3C,
RPSAP48, PCDHGC3, OR9N1P, CPT1C, ST13P16, PSD2, ANKFN1, RBMX2P2, KRT18P36, SLC35G3, CSMD1, UNC79, CAND1, SYNE2, ELOCP2, PNMA2, LHFPL6, NETO2, DRC11, IGF1R, LPAR4, HNRNPA1P54, KPNA2, ADAMTS4, ITIH5,
VSTM2A, NKAIN3, CTNND2, FREM2, FAM181B, RPL30P15, ITSN1, DDX17, NCBP3, LMX1A, CCN2, TAC1, ADGRF2P, PHF21B, NCKAP1, PDGFA, EEF1A1, MYO10, RPS19, MTND1P10, DRAXIN, ZCCHC12, RPL34, ATF4P3, CETN3,
FAM229B, SPC24, RPL21P108, CALM2, CNTNAP2, SLC29A4, ZNF765, FNDC3B, TRIM67, ZMYND10, PSMD9, PSG2, CAMSAP2, MPV17L, GUCY1A2, HSPA8, VIPR2, IGF2BP1, H4C12, SHH, SORCS3, SRRM1, ATXN2, MAEL, NEDD4,
OLFM1, RSRC2, MTCO3P22, TUBA1C, CRYAB, CYCS, LEO1, RPL26L1, LAPTM4BP1, CCDC27, NELL1, RPL23AP95, SPC25, OR1AB1P, HSPA1B, PIAS2, CXADRP2, GNG2, KIR3DX1, CADM4, SON, MTRNR2L12, HMGB3, MAPK9, ARHGAP21,
MDM4, CFC1, NKX2-2, UQCRQ, GATD1, CNOT6L, SCUBE3, KLF2P2, CACNA1A, ANKRD20A1, SSX2, FAM197Y6, NLGN3, DSCAM, CCDC34, RNF24, PGM2L1, RPL32, NEUROD1, ZNF536, RPL7L1P5, PPP1R14BP2, LRRC34, SLC33A1, TSHZ2,
AKT3, BEX4, QKI, CXCR2, GRIK4, WNK4, ZNF965P, OR51I1, DIPK1C, CICP9, ZKSCAN3, FUT9, HSD17B13, B3GALT1, MYLK3, TFAP2D, VPS53, FOLH1B, USP17L4, CELSR2, SLC16A7, CAMK2N1, OR4N2, CAMK2B, CLIP1,
SELENOW, SLIT2, GLYATL2, OTX2, CECR2, KRT18P59, PROS2P, COX5B, PKMP4, GAGE2E, FAM197Y9, ST8SIA2, NRXN1, HINFP, SPINK9, CDK5R1, PTK2, CCT6B, EIF3L, ATP6V1G2-DDX39B, EI24, OR4F13P, KLF2P4, DNAH7, HNRNPA2B1,
ANP32BP1, NES, CHCHD3, GSDMA, SERTAD4BP, ANK3, H3C12, KIRREL3, CAMTA1, CACNA1D, PPP3R2, KLK3, LMX1B, POM121L2, SUN3, SNN, FEM1AP4, SLC25A16, PTGIS, RND1, RPS23P8, COX11P1, ZNF8, PHACTR1, CLDN11,
ATXN7L3B, NPAS2, SRRM4, NAP1L1, EPHB2, SRGAP1, SOX14, SLC28A2, OTP, MTCYBP16, NCAM1, NKAIN1, SP9, LRRC36, AGO3, WNK3, ID4, GUSBP8, CCNB3P1, PCSK7, MIX23P1, STAMBPL1, F13B, ENC1, SEZ6L2,
AGXT, SMIM14, CREG2, PMCHL2, CTAG1A, SPANXN1, ADAM29, PRSS54, PLEKHG2, RPS11P6, FGFR3, FAM161A, MYL10, COL4A1, AIMP1P1, MTUS1, SMPD3, SHISA6, TEAD1, LPP, CCDC74B, ZSWIM5P1, IDI1, HAMP, TUBB2B,
YY1P1, GSTM3, KCNH6, ZNF844, TPTE2P4, ZNF618, RGMA, EFS, LSM11, VN1R93P, TUBA1A, PKIB, SALL1, RSL24D1P1, PTK6, KCNJ6, HBZP1, PIGUP1, RPAIN, RBMXL3, ATAT1, DIPK2A, CLASP2, PDE4C, ADAMTS18,
RHOB, WSB1, THAP12P2, HSPE1P7, CDO1, CFC1B, RPS26, NR4A2, MTND5P33, TCF12, GLB1L2, DNER, ATRX, UPF3AP1, SPATA31A6, ZNF402P, TARM1, MAPK6P2, ZNF788P, TRA2B, RPL30, FOXP2, ZNF679, RPL12P2, RSF1,
SCN3A, TENM2, PRR23C, GDAP1L1, RAC1P4, TMCO5B, PCDHA9, SEMA4F, CACNG7, GPC2, TUBB3, TCF23, TMEM130, ANGPT2, OR7E94P, HSPA4, NEFM, FAT3, BRSK2, PDLIM5, SYT5, MID1, OLIG2, SINHCAFP3, LRRC37A9P,
ADRA1A, CARM1LP, CDH2, FRMD4A, MSANTD3-TMEFF1, RND2, NSG1, KMT2A, TRIL, ATCAY, NRCAM, RPS28, MYO6, FEV, ZACN, UBQLN3, DCLK1, NDUFB4, PLD5, DNAJB6, TMEM132C, ADGRG1, GRIK2, GMPSP1, ZWILCH,
GPM6A, NKX6-1, HSPD1P6, CELSR1, SCN1A, SBSPON, TCP10L3, CHEK1, TNRC6A, AP1M1, SHOX, SLC13A1, ANK2, CFAP251, CADM3, ITGAD, ZPR1, RPL7, HOOK3, DAND5, MTND2P12, CCDC184, KPNA5, LYPD4, RAB12,
ING4, UBE2L5, EFCAB12, SNCAIP, ZMIZ1, IL18BP, CAPSL, EFNB3, SDAD1P2, ENPP1, UBB, CBX3P1, RNF144A, SFPQ, PPIL6, CXXC4, GDPGP1, COLEC12, TMEM145, RPS3A, TMEM192, ISCA2P1, PLCG2, ACTL7B, GNG3,
PCDHB2, MTCO1P1, AGRN, FAR2P3, RBPJP6, HEPACAM, MSANTD1, KLK10, KRT17P4, HLA-DQA1, OSBPL9P4, NRXN3, FLRT3, AQP6, SEC61G, SRSF3, KYNUP2, EIF4A1, PPP1R27, NKX2-5, RPS11P7, MOB4, DMRT1, NLGN4X, CETN2,
CSMD3, BUB1B-PAK6, MAPKAPK5, NMD3, CICP20, RIPPLY3, RPLP1, SEC62, ATP2B2, KLLN, PPIA, SALL4, CHIAP2, TSC22D1, FAM220BP, MAVS, NFIB, MAPT, SSBP2, NBEA, CPB1, METTL2B, RPS8P6, FEZ1, ODCP,
MUC5AC, MIB1, BMPR1AP2, HMGB1P48, POU3F2, USP9YP3, MT-ND3, TUBD1, PSMD10P2, AMOTL2, DUX4L46, CENPV, GVQW1, GJC1, ONECUT2, CADM2, CHD9, ELAVL4, ODC1, SLITRK5, CHCHD3P3, PRPF38AP1, IGF2BP2, NHLH1, SPARCL1,
ZNF431, CSTL1, EN2, CDH11, SLC35F1, PDE10A, KIF18B, ATP10B, DNAJA1, XKR9, CNKSR3, OTX1, HSP90AA1, JPH4, NUDT3, CTBP2, BRS3, RPL24, PRXL2A, SCIMP, ACTP1, SLC35E3, SPDYE7P, GRIN2B, NPAS3,
ARL10, CACNA1E, SHISA7, ZNF793, CNGA3, MTATP8P2, SLITRK4, MEX3B, NOL9, CDKN1C, CCP110, UBL5, ANKRD30BP1, SLC25A38P1, NACA4P, PLEKHA3, MTCO1P25, SREK1, COL9A1, PRRG4, EBPL, RSU1P2, PKP4P1, ACTR10, ZNF490,
PDCD6IPP2, WDR54, MRPL42, CCDC167, HNRNPA3P4, EIF2S2P5, ZDHHC20P4, DPP6, CNN3, RPL11, SYNPO2L, PLCE1, ZNF532, PASD1, MLLT3, FTO, SRP9, FOS, SETD5, CLVS1, PCDHA5, TUBB4A, PAQR7, AGAP1, TMSB4XP4,
POTEJ, CNNM2, DNALI1, NUGGC, ZNG1F, MAGEA11, ZNF283, USP17L6P, YWHAQ, GAP43, BAZ2B, RPL41, RPL23A, THAP12P1, ADAM5, HOXB13, KRT25, CALM1, NDUFB6, NACAP2, SLC17A8, NOVA1, FAM170B, ARL4A, MMACHC,
IFT22, ATP5MC2, TTYH3, NSUN5P2, RAET1E, PTCHD1, MGAT4D, IFIT6P, SCD5, ZNF875, LYPD1, OLAH, KRT42P, IER5L, MAP2, TPTE2P3, MRRFP1, TFDP2, NEK4P2, SLC5A7, EMCN, SPMAP2, FRG2C, NDUFV3, EMC3-AS1,
SLITRK1, MECOM, TCF4, DLL3, TNN, LHX5, HLA-DQB2, GABRA3, ATP9A, MAGEC1, XPO1, TCF7L1, PEG10, PTPRD, VENTXP4, SOX12, TMEM97, NLGN4Y, NRG3, PDZRN3, PSPN, CHRNB4, TFF3, ABR, CDKL5,
IFT81, KPNB1, AKIRIN1P2, ABCC9, HCAR1, CBX1P3, PPP1R42, IRX3, SLC9A4, TRIM72, RPL27A, GRIA2, TUBBP2, H2BC8, OTOR, TUBB, FJX1, CLEC3A, ADD2, AS3MT, SGIP1, FRMD8P1, SRRM3, NPTX2, CHORDC2P,
MAGED4B, HNRNPA3, FAM47C, GLDCP1, SOX1, COL6A3, SRGAP3, TRIM9, APOE, PCDH7, ANKRD29, PCLO, CELF5, ISYNA1, KLF17, RPAP2, DYNC2LI1, CRMP1, RPL26P30, HSP90AA2P, CNBD2, RIMS2, TMEM59L, RPS23, CADM1,
TRIM36, WIPF2, PAK3, OR13I1P, PTBP2, RBM28, ANKS4B, SLC2A4, TMEM169, NAALAD2, RPS15A, ATXN3, ZNF397, NEDD4L, CACNG4, SPIRE2, HMGB1P39, GBP1P1, KRABD1, ZBTB8A, ZNF208, GPR37L1, STOML3, AUTS2, PAFAH1B3,
ARIH2P1, CIBAR1P2, SNAP25, CXCR4, NDRG4, CBLL2, SLC4A1, CNTN6, ATP6V1G1, NANOGNB, REEP1, HNRNPDP1, SEPHS1P4, KCNJ2, BRDT, TRIM13

Gene set: MIDBRAIN
